lysophospholipid acyltransferase activity
Rattus norvegicus, Gene Ontology annotations

Catalysis of the transfer of acyl groups from an acyl-CoA to a lysophospholipid.

Identifier: GO:0071617
Parent terms: is a acyltransferase activity, transferring groups other than amino-acyl groups
Child terms with annotated genes: lysophosphatidic acid acyltransferase activity (17); lysophosphatidylethanolamine acyltransferase activity (1)
Aspect: molecular function
Evidence codes: IBA biological aspect of ancestor; IEA electronic annotation; ISO sequence orthology

Genes annotated directly (4):
- Lpgat1 (lysophosphatidylglycerol acyltransferase 1): enables, ISO
- Mboat7 (membrane bound acylglycerophosphatidylinositol O-acyltransferase MBOAT7): enables, IBA; IEA; ISO
- Lpcat4 (lysophosphatidylcholine acyltransferase 4): enables, ISO
- Lpcat3 (lysophosphatidylcholine acyltransferase 3): enables, IBA

Further genes annotated to more specific terms (16):
Agpat5 Gpat2 Agpat1 Agpat2 Agpat3 Agpat4 Lpcat2b Lclat1 Lpcat1 Gpat3 Lpcat2 Sh3glb1 Abhd5 Abhd8 Mboat2 Pnpla3
